GO term: hydroxymethylglutaryl-CoA reductase (NADPH) activity
Species: Xenopus laevis
Database: Gene Ontology annotations
Description: Catalysis of the reaction: (R)-mevalonate + CoA + 2 NADP+ = (S)-3-hydroxy-3-methylglutaryl-CoA + 2 H+ + 2 NADPH.
Identifier: GO:0004420
Parent terms: is a oxidoreductase activity, acting on the CH-OH group of donors, NAD or NADP as acceptor
Aspect: molecular function
Evidence codes: IEA electronic annotation

Genes annotated directly (2):
- hmgcr.L (3-hydroxy-3-methylglutaryl-CoA reductase L homeolog): enables, IEA
- hmgcr.S (3-hydroxy-3-methylglutaryl-CoA reductase S homeolog): enables, IEA
